Common Pathway of Fibrin Clot Formation
Homo sapiens, miEAA, miRPathDB Reactome mature

microRNAs (2):
hsa-miR-29a-3p hsa-miR-29b-3p
